# ABalapappp

Organism: Caenorhabditis elegans
Source: WormBase anatomy annotations

embryonic cell

Genes expressed here (4):
- hcp-3 (Histone H3-like centromeric protein hcp-3): uncertain, WBPaper00005281
- elt-6 (Transcription factor elt-6): WBPaper00004833
- egl-18 (Putative transcription factor egl-18): WBPaper00004833
- nhr-2 (Nuclear hormone receptor family member nhr-2): uncertain, WBPaper00002779

Genes expressed here: WBPaper00040986 (5):
ceh-6, rbm-26, die-1, sup-37, myrf-2

Identifier: WBbt:0006616
Parent terms: is a embryonic cell
